Cell type: Lung alveolar type 2 cells, Lung
Species: Homo sapiens
Database: singleCellBase
Papers: Three-Dimensional Human Alveolar Stem Cell Culture Models Reveal Infection Response to SARS-CoV-2
Tissue: Lung

Markers, PMID 33142113 (1):
- HSPA1A (heat shock protein family A (Hsp70) member 1A)
